# COLO 794

Organism: Homo sapiens
Source: Harmonizome dataset Klijn et al., Nat. Biotechnol., 2015 Cell Line Gene Expression Profiles
Set type: cell line
Association: gene-cell line associations by differential expression of gene across cell lines
Measurement: gene expression by RNA-seq

cell line derived from skin (Klijn et al., Nat. Biotechnol., 2015)

High expression (557):
SEC61A1, COPG1, RAB7A, ACAD9, GLB1L, NGFR, B3GLCT, GPR180, RPN1, MIPEPP3, ISY1-RAB43, MPZ, ISY1, LCTL, TPT1-AS1, ACSBG1, MMP15, PPT2, TMTC2, PIK3R4, NPHP3, PLXND1, MELTF, PSMD6, DNAJC13,
CEP63, DLEU2, PPT2-EGFL8, EIF2AK4, TRPV4, MELTF-AS1, PRNP, PMP22, ADAMTS4, CNP, SPRED1, MRPL3, AEBP1, UGGT1, ATXN7, LRCH3, TGDS, EGFL8, STARD13, LOXL4, RASSF4, SDC3, CADM4, SCARF2, EMILIN1,
PNPLA3, ATP1B3, TAMALIN, KATNAL1, TMEM67, PLEKHO2, MCAM, GK5, PCDHGA11, CLN5, PCDH12, DMTN, LOC100507547, TNS2, PCYT1A, U2SURP, CSPG4, XRN1, GAS2L3, PXDC1, SEPTIN7, HTRA2, TRAF1, SHC4, FRMD5,
LOC100128979, NFATC2, LAMP2, S100A3, SERPINE2, CHST14, RAB8B, CITED1, PRR7-AS1, SEMA3B, HAPLN3, BIN3, PCDHGA3, COL9A3, SNX4, LOXL3, PCDHGA12, SYNM, AGPAT1, PCDHGA2, WBP4, CTHRC1, PCDHGA4, PCDHGA5, PCDHGC4,
RB1, SECISBP2L, PCDHGC3, RNF7, FAM86DP, PCDHGB3, PCDHGB4, PCDHGA6, COL5A3, PCDHGA7, PCDHGC5, TYRO3, PCDHGB2, VAT1, PCDHGA1, PCDHGA10, ZCCHC24, PCDHGA8, PCDHGA9, SSH1, SUN2, PCDHGB6, DPY19L1, CCDC122, PDIA5,
PCDHGB1, PCDHGB7, SPATA13, PCDHGB5, SASH1, ATP2C1, SUCLG2, OAF, CALU, S100A1, KDELR2, NUP58, KREMEN1, KLF9, LINC00310, TOR1AIP1, ROPN1L, TMPRSS5, DZIP1L, TGOLN2, SHROOM2, B4GALT6, PLOD3, ATP6V1B2, ATR,
SLC5A4, POMP, KPNA3, TEX261, NUDT15, LOC100507131, TTLL4, ALG11, MICAL3, SEMA6B, FBXO7, RAB13, PLEKHA4, FAM167B, TBC1D10A, SLC35B2, PLXNB3, CKAP2, PDS5B, HTR2B, ABCB9, IGSF3, RAI1, TPRA1, THBS2,
ARHGEF11, COG6, TNIK, HERC2, HOXA5, VEZF1, RCAN1, QKI, RFTN2, OSTM1, OLFML2A, FANCB, KIRREL1, BCAP29, TNC, CREB3L2, MOSPD2, BBS5, SELENON, RCN2, DLEU2L, SEC14L2, CAPN3, COPZ2, AP1S2,
PIN4P1, MBNL2, CDK18, SLC35A5, ARPC1B, KDELR3, CTSK, MAGED2, FKBP14, APOLD1, GTSE1, LINC00673, INPP5F, SHMT1, LHFPL2, SH3PXD2A, STARD3NL, HMCES, COG3, ETV5, SNX10, GALNT2, HEG1, FHDC1, LOC728715,
FNTB, SCUBE3, UBA3, RCBTB2, PRICKLE2, SRGAP2B, LIF, ITGB5, BMP8B, ITGA9, TMEM106A, RDH12, TMF1, MEX3C, OPN1SW, SNAP23, IGF2R, XPO4, IMMP2L, TNFRSF19, LRRC17, DHRS3, ARMC9, MTMR6, P3H1,
HSPH1, SLC26A2, DNAJB11, NRP2, MLANA, MIA-RAB4B, CYP27A1, MYH10, PRC1-AS1, DAG1, UXS1, HERC2P10, ECM1, GPNMB, ACVR1, WDFY2, TVP23B, PSMD6-AS2, FMNL2, ADAM17, RYK, WSB2, FKBP1A, LATS2, NPHP3-ACAD11,
EHD4, MESD, LDLRAP1, PPP1R12B, KBTBD2, IRS2, CCDC126, PCOLCE, UTP14C, TMEM229B, TEKTIP1, SHISA4, ZNF106, NCK2, PRC1, RNF6, CKAP2L, ZNF148, MOSMO, PCOLCE-AS1, PMEL, IFNGR2, TVP23C, P2RX6, WDR81,
HSP90B1, TMEM181, ZC3H13, ZDHHC20, HDLBP, SKA3, SLC66A1, SPRY2, SUGT1, SRGAP2, SLC25A26, CSRP2, HUS1, IFFO1, SPARC, NECTIN3, RPS19BP1, PPIB, LPCAT2, LRP12, MATN2, CLN8, TMEM39A, ANKRD54, RASA3,
MCM8, COL11A2, LRCH1, MBP, S100A4, WWTR1, LMLN, CDK2AP1, PITPNA, PLAT, IL1RAP, GULP1, TMC3, SNX22, TRIOBP, SLC23A2, TKTL1, ADAM10, KIAA1614, SLC24A5, ZCCHC17, EEFSEC, HOXA3, POFUT2, ACOT7,
NPHP3-AS1, TIAM1, ICAM1, PEA15, SACS, ZNF827, SH2B3, FNDC3A, RNF111, C8orf58, TMEM17, AFAP1L1, NES, ST3GAL4, BECN1, ASTE1, UBL3, UBA5, CD276, PDGFA, SNTB1, PACSIN2, SNAI1, ADPGK, MYO5A,
RARA, GPC1, COL4A2, NDEL1, MIR3652, CLASP1, THEM4, THOC7, PYGB, CHSY1, ST6GALNAC2, LMF2, IFT88, SLC26A4, THBS1, SNORD1A, DLEU1, FSIP1, TMED4, ZNF697, TTC23, COPB2, RAB43, ARHGAP31, TRIB2,
KAT2B, FLCN, NCKAP5L, EMC7, SNORD83A, MAPDA, MITF, ALG6, PCBP4, DERL2, FMN1, S1PR2, SORBS3, GAL3ST4, PMEPA1, RARB, MICU2, FLJ42351, PPM1F, HMGB1, TTYH3, PAFAH1B1, TUBB2A, ECHDC1, PITPNM2,
NOL12, CD63, WNK4, MED8, VPS36, TPMT, BST1, MIR1825, PDIA3, MAD1L1, AKAP6, LOC646778, PDIA4, TNS3, UGP2, SPPL2A, MIR4647, C1orf216, ZBTB20, GGCX, PLPP3, CHURC1-FNTB, NR4A1, S100A13, FES,
RNF144A, SKIC8, LOC283335, ABTB1, APMAP, ANXA5, HSPA13, LOC90834, KHDRBS3, DNAPTP3, OAZ2, STAM2, TOPBP1, DNAJC15, RAB5C, PANX2, DLGAP1-AS2, ACP5, RPL32P3, USP53, ENDOD1, CHST11, LACC1, SLC25A30, PDIA6,
TGFBI, ANXA2, SMIM29, ROCK2, CHST6, LOC100506136, EOGT, ACSL3, TMX3, MFSD12, VWA1, EGF, PKD1L1, ATP1A1, LYST, NEMP2, GASK1B, HLA-L, DET1, RGS5, TFG, FLRT1, H2AZ2, GSN, HPS5,
RFC3, SEMA4C, LEPROTL1, MIMS1, RHBDD3, GORAB, TRMU, TMEM214, POFUT1, ARHGEF10, TLNRD1, MMP14, TNFSF4, CNTD1, TXK, SUPT20H, TTC19, RTCB, SNRPB2, ANKS1A, EPHB3, BTBD3, AP5Z1, PHACTR1, PIMREG,
ZFAND2A, ASCC2, NUFIP1, CIT, TMX4, NIBAN1, UPP1, ATP1A1-AS1, SPECC1L, GPM6B, MRPS11, ITM2C, CNPY2, FOXD2, ETV3L, RHBDF1, CCDC9B, HIVEP3, KCTD20, STK11IP, SSR1, SMARCD1, CDK2, NOTCH1, EMC1,
LOC100132215, GPR19, RASSF8, EPS8, SF3A1, MAN2A2, F2R

Low expression (569):
ACSF3, ZFP90, SHKBP1, MAP4K3, LONP2, LOC401127, PEX11G, PRDM12, TESMIN, LOC554206, KASH5, SPTBN4, ANKRD31, LOC100130950, RFESD, ZNF573, RPSA2, ZNF296, ABCC6, FCGBP, TMEM74B, USP6, NPIPA1, FLVCR1-DT, ZNF485,
GLIDR, MKRN2OS, SOWAHD, LOC390937, LOC646021, ALDH8A1, LRRC37A6P, ZNF594, ZNF44, TMEM203, TMEM238, ZNF607, RMRP, CDC42SE2, SLC26A1, KCNN1, RCN3, NR2C2AP, SLC27A5, AMN, HIPK3, SPATC1L, EFNA3, UBXN2B, BTRC,
AUH, DENND10P1, ZBTB32, THUMPD1, LMTK3, MIR641, SNORD98, ZHX1, KLHL31, LRSAM1, LINC00663, CAMK1D, ZNF35, IKZF2, PITX1, CMIP, FAM86EP, P4HTM, ZNF354A, ZNF48, TOB1-AS1, CES3, DORIP1, ABLIM2, PRR29,
FGF7P3, TNFRSF10A-DT, PDE6B, UQCC4, FAM86C2P, MRPL21, C9orf40, ADAM32, KLHL35, FBXO27, YTHDC1, ZNF442, PHKB, ABCC1, SACK1E, ZNF837, ZNF114, UIMC1, MIR564, ALDH5A1, TMEM186, PTBP3, ZNF571, ZFP62, CNOT8,
SH3GLB2, IDUA, CNOT6, ZSCAN31, ECI1, NAPSA, CMA1, GP6, UBA6-DT, EARS2, CCDC88C, RPS5, ESRRA, DNAAF2, UBE2E2, DHCR7, GSPT1, LOC554249, LMBR1, SURF1, SLC25A23, LOC643770, STX18-AS1, DCAF4, FAU,
SNHG9, PIERCE1, CCDC6, SP6, SIRT3, CAMSAP1, SRPK1, NKAPP1, CFAP96, TMEM25, MT-TL1, LOC100288846, GKAP1, PPA1, H2BC18, MACROH2A1, FAM86C1P, TNFRSF10A, ENKUR, PPA2, CERS6, VPS35, RNF44, NRARP, MAP3K21,
SLC49A3, BEND3P3, ZFAND4, ODAD3, PCBD2, SLC29A3, SMAD1, FAM120A2P, SETD3, CPLX1, FAHD1, BOLA1, MARCHF8, RAB40C, PMVK, FLJ32255, USP7, MRPL11, TUFM, SAXO4, ENTR1, WWOX, RAB42, RPS19, MYO15B,
ZNF443, INSR, NUDCD2, ZNF253, ADAP2, DHRS4-AS1, CISD1, RCE1, STX17, DPH7, GPLD1, NAALADL1, IPMK, ZFHX2, SDHAF1, FBXO46, TEC, TRMT5, MRPS2, CATSPERG, HESX1, KLHDC9, SIMC1, NIPSNAP3B, ZNF563,
MCCD1, RPH3AL, LOC93622, NOMO3, BRD3, C4orf36, MRFAP1L1, OSBP, COMTD1, ATL3, WDR59, HS6ST1, ZNF558, FCHSD2, RPL18, CAMLG, UBAC1, EID2, ZNF766, PKP2, ZP3, COA4, LRBA, FBXO34, ZNF263,
FABP5, POLL, C10orf95, ENTPD3, ZNF321P, ZNF799, ZNF250, THOC3, TNS4, BBS1, RACK1, LOC727896, ISOC1, NUDT8, NOA1, NMU, ZEB1-AS1, SCIMP, MANEAL, ZNG1E, SCAI, NME3, RPS14, ATXN3, MRPL49,
OBSCN, CEBPA, LINC01023, FBXW7, PPP3CA-DT, LRFN3, CATSPER3, PBX4, ACER2, FOXO6, FBXO38, RBM27, STRBP, MEST, MIR1244-2, VPS13A, RPL36, FGD3, KLHDC2, NLN, H3C10, ZSWIM5, SUPV3L1, CD79A, AGMAT,
MRRF, BTBD10, LETM1, CARNS1, MRPL34, SMPDL3B, SLC39A11, RBM25, TLL2, KAT8, UQCC3, EEF2KMT, CIDEB, COQ9, PLAC8, MIR4721, TBC1D3, NDUFV1, RALGAPA1, ZDHHC11B, CACUL1, ACKR2, DDB1, PDCD2L, ZNF554,
XRRA1, LOC100130548, SLC18A2, NPIPB4, RUMY4, PRMT1, OVGP1, HDIP1, SCAMP1-AS1, ZBTB45, PDPK1, ZNF581, ZNF420, ARL10, RPL13, FBL, IPO5P1, ZNF816-ZNF321P, TMEM134, LINC01144, JUND, ZNF391, FPGS, LTA4H, UCK2,
ING2, C6orf132, ZNF670-ZNF695, RNASET2, PPP4R3A, VPS51, RPP25L, PROB1, CRYBG2, CARM1, SAC3D1, KIAA1958, TUT1, LIPE, BBOF1, ZNF33A, ZNF146, ZNF876P, PDS5A, TMEM42, GATB, MAPKAPK5-AS1, ISCA2, PIH1D1, RBM4B,
LRPPRC, PDPR, PNP, SLC6A16, RPGRIP1, TMEM161A, POLR3E, CLNS1A, BBLN, ALDH6A1, PTPMT1, CATSPERZ, DICER1-AS1, MED7, CAMSAP3, DGKE, MARVELD2, KIF9-AS1, DDX28, LARP1, ZNF616, SLC25A41, WDR48, RPS15A, DENND1C,
HSD11B2, ZHX1-C8orf76, ATMIN, EXD3, USP31, HSPA4L, LOC202181, TKFC, UCP3, RASGRP4, RPS11, DUS2, NFXL1, MAST4, RUVBL2, BEND3, SYNGR3, TTC9, DENND1A, KMT5C, SH3BGRL2, PDE4C, AFMID, SLC9A3-OT1, STARD10,
PACS2, RRN3, PTEN, ZNF552, ZNF346, COA8, RPL7A, SNORD15A, MT-TY, TM7SF2, SDHAF4, RNF32, LRRC75B, CENPV, ZNF561, ZNF784, DCST1, AP1AR, INTS5, HMGB3, NDUFS8, MAPKAPK3, PRDX2, BCAT2, FAM32A,
WEE2-AS1, EHMT1, NUDT7, ZNF518A, KDM8, GCSH, EPB41L4A-AS1, BAG5, RAB40B, ZNF252P, PIK3IP1, PSEN1, DNAJA2, ZNF239, THBS3, DEDD2, PDZD8, TOP6BL, ZNF571-AS1, AXIN1, ZNF165, FBXO33, RNF169, RPS3, C10orf95-AS1,
TRAP1, CRACR2B, C11orf71, LOC100507487, LOC728975, ZNF354B, APLP2, PRRG2, DHRS4L1, FAM86FP, GFOD2, DCAF5, MEIOB, RPL29, TMEM52, BAIAP3, WDR74, CFD, SNX15, LOC100505666, FOXRED1, TCERG1, TRIM59, COQ8A, MT-TC,
AMER1, WDR20, FKBP8, LARGE2, KIF21A, SNORD36B, COX7C, SLC35E1, LOC100287290, CHDH, OTUB1, DNAH11, KDM3B, TBL1X, SFXN4, TIMM29, ZNRF1, GNRHR2, OGA, SH2B2, ZSCAN32, INTU, DNPH1, MIR423, LOC100129216,
TMEM143, SLIT1, ZNF585A, RSL1D1, BAG1, HNRNPL, MED25, ZNF833P, TRAPPC2L, DHDH, AIG1, CDIP1, SLC15A2, PRKX, IDH1-AS1, RNF138P1, GALR2, TDP1, SLC25A28, BCYRN1, ARID4A, PPP2R2D, CELF1, NAA35, TPSG1,
ZFP1, SYT12, RPS16, RNA28S5, DMC1, MRPL50, GLE1, FABP6, GMPR2, NKAPD1, ELP4, MARK2, KNDC1, GPR108, ZNF524, CDNF, FAM241A, EPB41L5, APRT, USP38, NOP16, GTPBP3, RPL12, PCSK4, SLC2A8,
CDK9, MIA2, SLC38A1, NADSYN1, ZNF605, CCNI2, EAPP, CNOT1, FHIP1A, METAP1, EXOSC5, LRRC61, ZNF444, LARS2, SLC10A5, ZER1, PDCD6IP, RPP38, IPPK
